HP_ABNORMAL_LIGHT_ADAPTED_FLICKER_ELECTRORETINOGRAM
Homo sapiens, MSigDB 2026.2.Hs, Human Phenotype Ontology

Abnormal light-adapted flicker electroretinogram

Exact source: HP:0030473

Members (5):
- ABCA4 (ATP binding cassette subfamily A member 4)
- CACNA1F (calcium voltage-gated channel subunit alpha1 F)
- KIF3B (kinesin family member 3B)
- PDE6H (phosphodiesterase 6H)
- PEX12 (peroxisomal biogenesis factor 12)
